# Notch signaling pathway

Organism: Xenopus laevis
Source: Gene Ontology annotations
Aspect: biological process
Evidence codes: IEA electronic annotation; IMP mutant phenotype; ISS sequence or structural similarity; NAS non-traceable author statement

The series of molecular signals initiated by an extracellular ligand binding to the receptor Notch on the surface of a target cell, and ending with the regulation of a downstream cellular process, e.g. transcription.

Genes annotated directly (5):
- znf423.L (zinc finger protein 423 L homeolog): acts upstream of or within, ISS PMID:20547764
- notch1.L (notch 1 receptor L homeolog): acts upstream of or within, NAS PMID:24048590; IEA
- hes1.L (hes family bHLH transcription factor 1 L homeolog): acts upstream of or within, IMP PMID:11677053
- hey1.S (hes related family bHLH transcription factor with YRPW motif 1 S homeolog): acts upstream of or within, IMP PMID:16818449; ISS
- pou2f1.S (POU class 2 homeobox 1 S homeolog): acts upstream of or within, IMP PMID:18241856

Genes annotated directly: acts upstream of or within, IEA (29):
- aph1a.L (aph-1 homolog A, gamma secretase subunit L homeolog)
- aph1a.S (aph-1 homolog A, gamma secretase subunit S homeolog)
- dll1.L (delta-like 1 L homeolog)
- dll1.S (delta-like 1 S homeolog)
- dll3.L (delta like canonical Notch ligand 3 L homeolog)
- dll4.L (delta-like 4 L homeolog)
- dtx1.L (deltex 1 L homeolog)
- dtx1.S (deltex 1 S homeolog)
- dtx2.L (deltex 2, E3 ubiquitin ligase L homeolog)
- dtx2.S (deltex 2, E3 ubiquitin ligase S homeolog)
- dtx3-like.L (deltex E3 ubiquitin ligase 3 like L homeolog)
- dtx3.L (deltex E3 ubiquitin ligase 3 L homeolog)
- dtx3l.L (deltex E3 ubiquitin ligase 3L L homeolog)
- dtx4.L (deltex 4, E3 ubiquitin ligase L homeolog)
- jag1.L (jagged 1 L homeolog)
- jag1.S (jagged 1 S homeolog)
- jag2.L (jagged 2 L homeolog)
- jag2.S (jagged 2 S homeolog)
- maml1.L (mastermind like transcriptional coactivator 1 L homeolog)
- maml2.L (mastermind like transcriptional coactivator 2 L homeolog)
- maml2.S (mastermind like transcriptional coactivator 2 S homeolog)
- maml3.S (mastermind like transcriptional coactivator 3 S homeolog)
- notch1.S (notch 1 receptor S homeolog)
- notch2.L (notch 2 L homeolog)
- notch2.S (notch 2 S homeolog)
- notch3.L (notch 3 L homeolog)
- pofut1.L (protein O-fucosyltransferase 1 L homeolog)
- rita1.L (RBPJ interacting and tubulin associated 1 L homeolog)
- rita1.S (RBPJ interacting and tubulin associated 1 S homeolog)

Genes annotated directly: acts upstream of or within, ISS (4):
hes1.S, adam10.S, nrarp.S, gmds.L

Further genes annotated to more specific terms (3):
rbpj.L, rbpj.S, psen2.S

Identifier: GO:0007219
Synonyms: N signaling pathway; N signalling pathway; Notch receptor signaling pathway; Notch receptor signalling pathway; Notch signalling pathway; Notch-receptor signaling pathway
Parent terms: is a cell surface receptor signaling pathway
Child terms with annotated genes: positive regulation of transcription of Notch receptor target (6); Notch receptor processing, ligand-dependent (1); Notch signaling involved in heart development (1)
